GO term: L-lysine import across plasma membrane
Species: Bos taurus
Database: Gene Ontology annotations
Description: The directed movement of L-lysine from outside of a cell, across the plasma membrane and into the cytosol.
Identifier: GO:0097639
Synonyms: L-lysine import into cell
Parent terms: is a amino acid import across plasma membrane; is a L-lysine transmembrane transport
Aspect: biological process
Evidence codes: IEA electronic annotation

Genes annotated directly (1):
- SLC7A3 (solute carrier family 7 member 3): involved in, IEA
